muscle filament sliding
Homo sapiens, Gene Ontology annotations

The sliding of actin thin filaments and myosin thick filaments past each other in muscle contraction. This involves a process of interaction of myosin located on a thick filament with actin located on a thin filament. During this process ATP is split and forces are generated.

Identifier: GO:0030049
Parent terms: is a actin-myosin filament sliding; part of muscle contraction
Aspect: biological process
Evidence codes: IBA biological aspect of ancestor; IDA direct assay; IMP mutant phenotype; ISS sequence or structural similarity; NAS non-traceable author statement; TAS traceable author statement

Genes annotated directly (15):
- MYH2 (myosin heavy chain 2): involved in, NAS PMID:3904738
- MYH3 (myosin heavy chain 3): involved in, TAS
- MYH4 (myosin heavy chain 4): involved in, NAS PMID:3904738
- MYH6 (myosin heavy chain 6): involved in, IMP PMID:16088376; TAS
- MYH7 (myosin heavy chain 7): involved in, IMP PMID:16088376; IMP PMID:8514894; IBA
- MYH8 (myosin heavy chain 8): involved in, IMP (occurs in perinatal stage; occurs in cell of skeletal muscle) PMID:17041932; TAS
- MYL1 (myosin light chain 1): involved in, NAS PMID:3904738
- MYL6 (myosin light chain 6): involved in, TAS PMID:2304459
- MYL6B (myosin light chain 6B): involved in, TAS PMID:2304459
- TCAP (titin-cap): involved in, NAS PMID:16407954
- TNNC1 (troponin C1, slow skeletal and cardiac type): involved in, NAS PMID:12840750
- TNNI3 (troponin I3, cardiac type): involved in, NAS PMID:12840750
- TNNT2 (troponin T2, cardiac type): involved in, IDA PMID:12186860; NAS PMID:12840750; IDA PMID:15923195
- TPM1 (tropomyosin 1): involved in, ISS PMID:11136687
- TTN (titin): involved in, NAS PMID:16407954

Complexes and other annotated entities (2):
- Cardiac Troponin complex: involved in, NAS PMID:12840750
- Titin-Telethonin complex: involved in, NAS PMID:16407954
